Organism: Gallus gallus
Source: Gene Ontology annotations
Aspect: biological process
Evidence codes: IBA biological aspect of ancestor; IEA electronic annotation

Genes annotated directly (3):
- GPER1 (G protein-coupled estrogen receptor 1): involved in, IEA
- A0A8V0X8L8: involved in, IEA
- PDE6H (phosphodiesterase 6H): involved in, IBA

Further genes annotated to more specific terms (12):
A0A8V0Z7J9 ACPP CAV2 GRP LRRK2 NOS1 OSGIN1 POMC PRKCA PRKD1 PRMT5 VPS35

GO term: positive regulation of G protein-coupled receptor signaling pathway
Any process that activates or increases the frequency, rate or extent of G protein-coupled receptor signaling pathway activity.
Identifier: GO:0045745
Synonyms: positive regulation of G protein coupled receptor protein signaling pathway; positive regulation of G protein coupled receptor protein signalling pathway; positive regulation of G-protein coupled receptor protein signaling pathway; positive regulation of G-protein coupled receptor protein signalling pathway; positive regulation of G-protein-coupled receptor protein signaling pathway; positive regulation of G-protein-coupled receptor protein signalling pathway
Parent terms: is a regulation of G protein-coupled receptor signaling pathway; is a positive regulation of signal transduction
Regulates: positively regulates G protein-coupled receptor signaling pathway
Child terms with annotated genes: positive regulation of dopamine receptor signaling pathway (4); positive regulation of adenosine receptor signaling pathway (3); positive regulation of adenylate cyclase-activating G protein-coupled receptor signaling pathway (2); positive regulation of angiotensin-activated signaling pathway (1); positive regulation of phospholipase C-activating G protein-coupled receptor signaling pathway (2)
